Disease: autosomal recessive spinocerebellar ataxia 28
Species: Xenopus tropicalis
Database: Alliance of Genome Resources disease annotations
Description: An autosomal recessive cerebellar ataxia characterized by onset in early childhood of mildly delayed motor development, gait ataxia, incoordination of fine motor movements, and dysarthria that has material basis in homozygous mutation in the THG1L gene on chromosome 5q33.
Identifier: DOID:0070409
Synonyms: SCAR28; THG1L-RELATED DISORDER
Parent terms: is a autosomal recessive cerebellar ataxia
Evidence codes: IEA electronic annotation

Associated genes (1):
- thg1l (tRNA-histidine guanylyltransferase 1-like): implicated via orthology, IEA based on THG1L (Hsa)
